# microtubule plus end polymerase activity

Organism: Canis lupus familiaris
Source: Gene Ontology annotations
Aspect: molecular function
Evidence codes: IBA biological aspect of ancestor; IEA electronic annotation

Catalysis of the transfer of tubulin dimers to the plus end of a microtubule. The reaction is reversible depending on the availability of dimers.

Genes annotated directly (1):
- CKAP5 (cytoskeleton associated protein 5): enables, IEA; IBA

Identifier: GO:0061863
Parent terms: is a transferase activity; is a catalytic activity, acting on a protein
